# H3K9me3_Skeletal Muscle

Organism: Homo sapiens
Source: Harmonizome dataset Roadmap Epigenomics Histone Modification Site Profiles
Set type: histone modification site profile
Association: gene-histone modification site profile associations by modification of histone near gene in cell or tissue
Measurement: histone DNA-binding by ChIP-seq

Genes (50):
- POM121L12 (POM121 transmembrane nucleoporin like 12)
- CASP14 (caspase 14)
- MIR520E (microRNA 520e)
- KIR3DL3 (killer cell immunoglobulin like receptor, three Ig domains and long cytoplasmic tail 3)
- PIANP (PILR alpha associated neural protein)
- MIR548Y (microRNA 548y)
- OR4A16 (olfactory receptor family 4 subfamily A member 16)
- PEX5L (peroxisomal biogenesis factor 5 like)
- LOC146481
- SPRR1B (small proline rich protein 1B)
- SCAND3 (SCAN domain containing 3)
- GRIK1 (glutamate ionotropic receptor kainate type subunit 1)
- MIR218-2 (microRNA 218-2)
- LOC100500773
- SPATA31H1 (SPATA31 subfamily H member 1)
- STK32A (serine/threonine kinase 32A)
- H2BC10 (H2B clustered histone 10)
- SNORD115-5 (small nucleolar RNA, C/D box 115-5)
- MIR411 (microRNA 411)
- SIRPB1 (signal regulatory protein beta 1)
- MIR299 (microRNA 299)
- FBXO39 (F-box protein 39)
- NKAPL (NFKB activating protein like)
- MIR9-2 (microRNA 9-2)
- NKX2-3 (NK2 homeobox 3)
- SNORA70G (small nucleolar RNA, H/ACA box 70G)
- SNORD116-5 (small nucleolar RNA, C/D box 116-5)
- EIF3IP1 (eukaryotic translation initiation factor 3 subunit I pseudogene 1)
- UCP1 (uncoupling protein 1)
- PCDHB1 (protocadherin beta 1)
- NTMT2 (N-terminal Xaa-Pro-Lys N-methyltransferase 2)
- FTMT (ferritin mitochondrial)
- ARHGAP39 (Rho GTPase activating protein 39)
- FSCB (fibrous sheath CABYR binding protein)
- CNTNAP5 (contactin associated protein family member 5)
- ROCK1P1 (Rho associated coiled-coil containing protein kinase 1 pseudogene 1)
- LOC100270746
- ANGPTL8 (angiopoietin like 8)
- OR1F1 (olfactory receptor family 1 subfamily F member 1)
- LOC285593
- ZNF280B (zinc finger protein 280B)
- OR1C1 (olfactory receptor family 1 subfamily C member 1)
- SLITRK1 (SLIT and NTRK like family member 1)
- KRTAP2-2 (keratin associated protein 2-2)
- OR10A5 (olfactory receptor family 10 subfamily A member 5)
- DCAF4L2 (DDB1 and CUL4 associated factor 4 like 2)
- SPAG6 (sperm associated antigen 6)
- RIMBP2 (RIMS binding protein 2)
- RESP18 (regulated endocrine specific protein 18)
- SNX16 (sorting nexin 16)
